Organism: Homo sapiens
Source: Harmonizome dataset CTD Gene-Disease Associations
Set type: disease
Association: gene-disease associations by manual literature curation
Measurement: association by literature curation

Genes (28):
BSG, PARP1, APOE, TGFB1, CYBA, CCL2, TNF, NOS3, CRP, CASP3, IL6, EDN1, AGT, AKT1, SOD1, SELP, ICAM1, CYBB, LEP, CAT, COL1A1, VCAM1, SERPINE1, BCL2, FAS,
IL1B, IGF1, CD40LG

Set: Plaque, Atherosclerotic
Link: http://ctdbase.org/detail.go?type=disease&acc=MESH:D058226
